GO term: TRAIL-activated apoptotic signaling pathway
Species: Gallus gallus
Database: Gene Ontology annotations
Description: An extrinsic apoptotic signaling pathway initiated by the binding of the ligand TRAIL (tumor necrosis factor-related apoptosis-inducing ligand) to a death receptor on the cell surface.
Identifier: GO:0036462
Synonyms: TRAIL-activated extrinsic apoptotic signaling pathway; TRAIL-induced apoptotic signaling pathway; tumor necrosis factor-related apoptosis-inducing ligand apoptotic signaling pathway
Parent terms: is a extrinsic apoptotic signaling pathway via death domain receptors
Aspect: biological process
Evidence codes: IBA biological aspect of ancestor; IEA electronic annotation

Genes annotated directly (2):
- LOC378902 (death domain-containing tumor necrosis factor receptor superfamily member 23): involved in, IBA
- TNFRSF10B (tumor necrosis factor receptor superfamily, member 10b): involved in, IBA; IEA

Genes annotated directly: involved in, IEA (4):
TRADD CASP8 FADD TNFSF10
